execution phase of apoptosis (GO:0097194)
Homo sapiens, miEAA, GO Annotations indirect mature

microRNAs (423):
hsa-let-7a-5p, hsa-let-7b-3p, hsa-let-7c-5p, hsa-let-7g-5p, hsa-miR-1-3p, hsa-miR-106a-5p, hsa-miR-106b-5p, hsa-miR-1200, hsa-miR-1206, hsa-miR-122-5p, hsa-miR-1225-3p, hsa-miR-1228-5p, hsa-miR-1229-5p, hsa-miR-124-5p, hsa-miR-1244, hsa-miR-1246, hsa-miR-1252-5p, hsa-miR-1253, hsa-miR-1255a, hsa-miR-1255b-5p, hsa-miR-125a-3p, hsa-miR-125a-5p, hsa-miR-125b-5p, hsa-miR-1262, hsa-miR-1265,
hsa-miR-1275, hsa-miR-1277-5p, hsa-miR-128-3p, hsa-miR-1289, hsa-miR-129-5p, hsa-miR-1290, hsa-miR-1293, hsa-miR-1296-5p, hsa-miR-1303, hsa-miR-130a-3p, hsa-miR-130b-3p, hsa-miR-132-3p, hsa-miR-136-5p, hsa-miR-137-3p, hsa-miR-138-1-3p, hsa-miR-138-5p, hsa-miR-140-5p, hsa-miR-142-3p, hsa-miR-143-3p, hsa-miR-144-3p, hsa-miR-144-5p, hsa-miR-146a-5p, hsa-miR-149-5p, hsa-miR-151a-3p, hsa-miR-155-5p,
hsa-miR-15a-5p, hsa-miR-15b-5p, hsa-miR-16-5p, hsa-miR-17-5p, hsa-miR-181a-2-3p, hsa-miR-181a-5p, hsa-miR-1827, hsa-miR-185-5p, hsa-miR-186-5p, hsa-miR-18a-5p, hsa-miR-18b-5p, hsa-miR-190a-3p, hsa-miR-1910-5p, hsa-miR-1915-3p, hsa-miR-192-5p, hsa-miR-193b-5p, hsa-miR-195-5p, hsa-miR-196a-5p, hsa-miR-197-3p, hsa-miR-197-5p, hsa-miR-19b-1-5p, hsa-miR-200b-3p, hsa-miR-200c-3p, hsa-miR-20a-5p, hsa-miR-20b-5p,
hsa-miR-21-5p, hsa-miR-210-3p, hsa-miR-215-5p, hsa-miR-216a-3p, hsa-miR-218-5p, hsa-miR-221-3p, hsa-miR-222-3p, hsa-miR-223-5p, hsa-miR-224-5p, hsa-miR-2355-5p, hsa-miR-2392, hsa-miR-24-3p, hsa-miR-2467-3p, hsa-miR-2467-5p, hsa-miR-25-3p, hsa-miR-26a-1-3p, hsa-miR-26b-5p, hsa-miR-27a-3p, hsa-miR-27b-3p, hsa-miR-27b-5p, hsa-miR-2861, hsa-miR-296-5p, hsa-miR-297, hsa-miR-29a-3p, hsa-miR-29b-2-5p,
hsa-miR-29b-3p, hsa-miR-29c-3p, hsa-miR-301a-3p, hsa-miR-301b-3p, hsa-miR-302a-3p, hsa-miR-302b-3p, hsa-miR-302c-3p, hsa-miR-302d-3p, hsa-miR-302e, hsa-miR-3074-5p, hsa-miR-30a-5p, hsa-miR-30b-5p, hsa-miR-30c-5p, hsa-miR-30d-5p, hsa-miR-30e-5p, hsa-miR-3124-3p, hsa-miR-3125, hsa-miR-3132, hsa-miR-3133, hsa-miR-3145-3p, hsa-miR-3150b-3p, hsa-miR-3160-3p, hsa-miR-3162-3p, hsa-miR-3165, hsa-miR-3167,
hsa-miR-3175, hsa-miR-3177-5p, hsa-miR-3190-3p, hsa-miR-32-3p, hsa-miR-32-5p, hsa-miR-3202, hsa-miR-323a-5p, hsa-miR-329-3p, hsa-miR-34a-5p, hsa-miR-3614-5p, hsa-miR-362-3p, hsa-miR-362-5p, hsa-miR-363-3p, hsa-miR-363-5p, hsa-miR-3658, hsa-miR-3663-3p, hsa-miR-3665, hsa-miR-3666, hsa-miR-367-3p, hsa-miR-3672, hsa-miR-3677-5p, hsa-miR-3679-3p, hsa-miR-3680-3p, hsa-miR-3681-3p, hsa-miR-3682-5p,
hsa-miR-372-3p, hsa-miR-373-3p, hsa-miR-374a-5p, hsa-miR-374b-3p, hsa-miR-374c-5p, hsa-miR-375-3p, hsa-miR-376a-3p, hsa-miR-376b-3p, hsa-miR-378a-5p, hsa-miR-382-5p, hsa-miR-3908, hsa-miR-3916, hsa-miR-3925-3p, hsa-miR-3929, hsa-miR-3934-5p, hsa-miR-3936, hsa-miR-3941, hsa-miR-3943, hsa-miR-3978, hsa-miR-411-5p, hsa-miR-421, hsa-miR-424-5p, hsa-miR-425-5p, hsa-miR-4252, hsa-miR-4264,
hsa-miR-4271, hsa-miR-4284, hsa-miR-4286, hsa-miR-429, hsa-miR-4295, hsa-miR-4305, hsa-miR-4306, hsa-miR-4311, hsa-miR-4320, hsa-miR-4324, hsa-miR-4428, hsa-miR-4475, hsa-miR-4476, hsa-miR-4477b, hsa-miR-4478, hsa-miR-4483, hsa-miR-4511, hsa-miR-4523, hsa-miR-4524a-5p, hsa-miR-4524b-5p, hsa-miR-4525, hsa-miR-4533, hsa-miR-454-3p, hsa-miR-455-3p, hsa-miR-4640-3p,
hsa-miR-4643, hsa-miR-4644, hsa-miR-4649-3p, hsa-miR-4651, hsa-miR-466, hsa-miR-4661-3p, hsa-miR-4662a-5p, hsa-miR-4665-5p, hsa-miR-4666b, hsa-miR-4684-5p, hsa-miR-4701-3p, hsa-miR-4701-5p, hsa-miR-4704-3p, hsa-miR-4708-5p, hsa-miR-4710, hsa-miR-4717-3p, hsa-miR-4722-5p, hsa-miR-4723-5p, hsa-miR-4724-5p, hsa-miR-4725-3p, hsa-miR-4726-3p, hsa-miR-4731-5p, hsa-miR-4733-3p, hsa-miR-4735-3p, hsa-miR-4753-3p,
hsa-miR-4755-3p, hsa-miR-4763-5p, hsa-miR-4766-5p, hsa-miR-4767, hsa-miR-4768-3p, hsa-miR-4770, hsa-miR-4777-5p, hsa-miR-4779, hsa-miR-4784, hsa-miR-4789-3p, hsa-miR-4793-5p, hsa-miR-4795-5p, hsa-miR-483-3p, hsa-miR-483-5p, hsa-miR-484, hsa-miR-485-5p, hsa-miR-490-5p, hsa-miR-495-3p, hsa-miR-497-5p, hsa-miR-5000-5p, hsa-miR-5001-3p, hsa-miR-5008-5p, hsa-miR-500b-5p, hsa-miR-501-5p, hsa-miR-5010-5p,
hsa-miR-5011-3p, hsa-miR-5011-5p, hsa-miR-503-5p, hsa-miR-504-5p, hsa-miR-5089-5p, hsa-miR-511-3p, hsa-miR-512-3p, hsa-miR-518a-5p, hsa-miR-518d-5p, hsa-miR-518e-5p, hsa-miR-518f-5p, hsa-miR-5192, hsa-miR-5196-3p, hsa-miR-519a-3p, hsa-miR-519a-5p, hsa-miR-519b-3p, hsa-miR-519b-5p, hsa-miR-519c-3p, hsa-miR-519c-5p, hsa-miR-519d-3p, hsa-miR-520a-3p, hsa-miR-520a-5p, hsa-miR-520b-3p, hsa-miR-520c-3p, hsa-miR-520c-5p,
hsa-miR-520d-3p, hsa-miR-520e-3p, hsa-miR-520g-5p, hsa-miR-522-5p, hsa-miR-523-5p, hsa-miR-525-5p, hsa-miR-526a-5p, hsa-miR-527, hsa-miR-541-3p, hsa-miR-541-5p, hsa-miR-544b, hsa-miR-548at-5p, hsa-miR-548aw, hsa-miR-548n, hsa-miR-549a-3p, hsa-miR-552-3p, hsa-miR-5585-3p, hsa-miR-5586-3p, hsa-miR-5589-5p, hsa-miR-561-3p, hsa-miR-562, hsa-miR-567, hsa-miR-5682, hsa-miR-5688, hsa-miR-5692b,
hsa-miR-5692c, hsa-miR-5698, hsa-miR-578, hsa-miR-580-5p, hsa-miR-582-5p, hsa-miR-588, hsa-miR-603, hsa-miR-6076, hsa-miR-608, hsa-miR-6081, hsa-miR-6088, hsa-miR-6089, hsa-miR-6124, hsa-miR-6165, hsa-miR-619-5p, hsa-miR-625-5p, hsa-miR-637, hsa-miR-640, hsa-miR-646, hsa-miR-6504-3p, hsa-miR-6506-5p, hsa-miR-651-3p, hsa-miR-654-5p, hsa-miR-655-3p, hsa-miR-657,
hsa-miR-665, hsa-miR-6716-5p, hsa-miR-6731-5p, hsa-miR-6735-3p, hsa-miR-6736-5p, hsa-miR-6739-5p, hsa-miR-6741-5p, hsa-miR-6745, hsa-miR-6746-5p, hsa-miR-6747-3p, hsa-miR-6753-5p, hsa-miR-6756-5p, hsa-miR-6758-5p, hsa-miR-676-5p, hsa-miR-6764-5p, hsa-miR-6766-5p, hsa-miR-6768-3p, hsa-miR-6769a-5p, hsa-miR-6769b-5p, hsa-miR-6771-5p, hsa-miR-6778-3p, hsa-miR-6780b-5p, hsa-miR-6782-5p, hsa-miR-6787-3p, hsa-miR-6790-3p,
hsa-miR-6795-3p, hsa-miR-6795-5p, hsa-miR-6797-3p, hsa-miR-6807-5p, hsa-miR-6808-5p, hsa-miR-6820-5p, hsa-miR-6821-3p, hsa-miR-6828-5p, hsa-miR-6832-5p, hsa-miR-6837-3p, hsa-miR-6838-5p, hsa-miR-6840-3p, hsa-miR-6843-3p, hsa-miR-6848-3p, hsa-miR-6853-3p, hsa-miR-6856-3p, hsa-miR-6856-5p, hsa-miR-6859-5p, hsa-miR-6864-3p, hsa-miR-6867-5p, hsa-miR-6870-5p, hsa-miR-6871-3p, hsa-miR-6876-5p, hsa-miR-6880-5p, hsa-miR-6884-3p,
hsa-miR-6884-5p, hsa-miR-6887-5p, hsa-miR-6892-5p, hsa-miR-6893-5p, hsa-miR-6894-3p, hsa-miR-708-5p, hsa-miR-7106-3p, hsa-miR-7111-5p, hsa-miR-7151-3p, hsa-miR-7152-5p, hsa-miR-7160-5p, hsa-miR-744-3p, hsa-miR-744-5p, hsa-miR-759, hsa-miR-764, hsa-miR-765, hsa-miR-766-3p, hsa-miR-766-5p, hsa-miR-767-5p, hsa-miR-7855-5p, hsa-miR-7856-5p, hsa-miR-8055, hsa-miR-8065, hsa-miR-8071, hsa-miR-8084,
hsa-miR-8085, hsa-miR-8485, hsa-miR-873-5p, hsa-miR-876-3p, hsa-miR-876-5p, hsa-miR-877-3p, hsa-miR-877-5p, hsa-miR-885-5p, hsa-miR-888-5p, hsa-miR-889-3p, hsa-miR-890, hsa-miR-892c-5p, hsa-miR-9-5p, hsa-miR-92a-2-5p, hsa-miR-92a-3p, hsa-miR-92b-3p, hsa-miR-93-3p, hsa-miR-93-5p, hsa-miR-940, hsa-miR-942-3p, hsa-miR-95-5p, hsa-miR-96-5p, hsa-miR-98-5p
